Factor: MCM2 (MCM DNA helicase complex subunit MCM2)
Species: Saccharomyces cerevisiae
Database: ChIP-Atlas target genes
Method: ChIP-seq peaks within 1 kb of the transcription start site, averaged over public experiments; at most 1,000 genes are listed

Genes ranked by mean peak score (611):
YLR162W, RRT15, YLR161W, YLR159W, YLR156W, SHE10, SAP4, YJR115W, TDA4, PTR3, CDC14, MGM101, YNR077C, YLR177W, YAK1, RPB4, VPS55, DAL81, VID30, ERG29, HRD3, YKR041W, TAF12, HAP2, SNF5,
APM3, TRP5, YHI9, ERV15, FUN26, IXR1, BNI1, SRP40, YPL229W, SLM1, YFS1, COS7, YLR154C-G, MDJ1, HSP12, COS5, MEC1, HSL7, CKS1, VTS1, ATG22, VHR2, PCF11, JJJ2, YHR054C,
CUP1-2, CUP1-1, SCH9, RAD23, MET8, MUM2, BST1, AAH1, ATP23, TOS8, AHA1, YPR158W-A, YOR142W-A, YOL103W-A, YMR051C, YML045W-A, YML040W, YLR256W-A, YLR227W-A, YJR026W, YGR161C-C, YGR038C-A, YER159C-A, YDR316W-A, YDR261C-C,
YDR098C-A, YBR012W-A, OPI1, AIM17, WHI5, TGL5, YIL102C, ATG13, YOR072W-B, SGO1, PDS5, GAT1, FRS2, RPA135, GMC1, YDR034C-D, YDR034C-C, PCL5, YPR158C-C, YPL257W-A, YLR157C-A, YER137C-A, YDR365W-A, YCR108C, YOR289W,
YOL166W-A, YNL042W-B, BOP3, URA7, POP2, EDC1, COG1, YBL081W, YER160C, SYO1, RPS29B, PRM15, TCA17, YAL067W-A, PAU8, CBK1, TAR1, FAR7, THI20, NUP192, UBI4, RUB1, RPS27A, ASI1, ERV14,
HMRA2, YAR068W, YNR075C-A, PAU6, PAU18, TAF8, DAT1, CTK3, RPL26B, UBC8, UBC12, UBC11, SPT7, UTR5, PAU9, PAU13, HYP2, ANP1, PAU16, PFS1, RNR3, RNR1, FIS1, EFM4, RHB1,
OCA5, SRL2, GPR1, YFL068W, YER190C-B, COS3, COS2, YPR158W-B, YOR142W-B, YGR161C-D, YBR012W-B, YKU70, RIT1, CLB5, JEN1, SNU56, AMD2, MRPL16, YML053C, SUR7, FAA3, TAD3, EST2, GDH3, YPR203W,
YHR218W, YHL050C, YHL049C, YFL065C, YER189W, YBL111C, YPR137C-A, YGR027W-A, YDR365W-B, YDR261C-D, YAR010C, ESF1, YLR410W-B, YLR410W-A, YGR161W-B, YFL002W-A, YCL019W, ORA1, PMU1, PGM2, PGM1, MATALPHA2, HMRA1, HMLALPHA2, YHR219W,
YPR204W, YPR202W, YML133C, YLL067C, YLL066C, YFL066C, YFL064C, YOL162W, PAU20, YGL039W, YOR192C-B, YER138W-A, UIP3, PAU2, MDV1, YMR050C, WSC4, TYW3, RPL25, RPL23A, ISD11, YPL257W-B, YOL103W-B, YML039W, YLR157C-B,
YJR028W, YJR027W, YER138C, VPS71, PSH1, PRM8, YGR038C-B, YDR098C-B, RPL4A, FLO5, YGL194C-A, PAU3, ADH7, YBL112C, YLR159C-A, YLR157C-C, YLR156C-A, YLR154C-H, YML045W, YDR316W-B, YPR137C-B, YNL054W-A, YLR227W-B, YBL113C, YGL262W,
YGL260W, YFL067W, PAU11, MRC1, MSS11, TPO3, TDA6, MIC19, DCV1, UBC13, DNF2, UBC9, UBC5, TGL2, TIM10, YGR109W-B, YGR109W-A, CLB6, GND1, PAU15, SPC2, IMD4, YJR029W, YGR027W-B, TRM12,
GIS4, YDL009C, GCD6, APC11, YDR262W, YGR204C-A, YDL022C-A, WHI4, TDA10, MVB12, DIA3, RGI2, YRF1-4, YLR464W, YEL077C, YEL076C-A, YEL076C, YEL075C, NDJ1, PAM16, ZUO1, SDH9, MRS3, ERV29, THI11,
YPR158C-D, KRE6, YER134C, GDI1, YDR034C-A, VMA3, THI5, THI12, RGM1, LEU9, YJR056C, PEX22, RPB7, PDR15, NUD1, NDD1, MRP20, CDC25, ACT1, LYS21, YNL284C-B, YNL284C-A, YIL082W-A, CAB2, PAU19,
SUA5, SPO74, SMX2, GNA1, COS10, AIF1, USV1, RPL36B, EMC6, YGL140C, VMA4, UTP22, MRS2, FLC3, YCR041W, YCL068C, MATALPHA1, HMLALPHA1, BUD5, YNL054W-B, POR1, YGR174W-A, CBP4, LGE1, LEE1,
LCL1, YHR214C-C, YHR214C-B, YCL048W-A, SPS22, TCM62, YMR321C, SNO4, HSP32, DSF2, CRZ1, CCR4, IMA4, IMA3, YRF1-8, YRF1-7, YRF1-6, YRF1-5, YRF1-3, YRF1-2, YRF1-1, RRS1, PHM6, MPT5, AAD3,
TKL1, HOR7, YHR131C, UGA4, YKL063C, YER053C-A, UTR4, SPG4, SNG1, RPL22A, QDR1, MRS6, MNN4, ILV2, FYV8, BMT6, YHS7, SUR2, RPL43A, RPL37A, MHR1, FUR1, ANS1, SRT1, BSC5,
WWM1, CDC4, AUA1, YJL052C-A, TDH1, PAN1, PAI3, IRC8, DDR48, TOM20, SLX9, TDH2, PHO23, TDH3, SNF11, PEX34, MSA1, KAR4, HCM1, CYC1, BUD31, FIT1, KIP2, YOR186W, GSP2,
BDH2, SEC20, RNQ1, ITR1, BIK1, AAD15, PEP4, RDR1, AMF1, YPL060C-A, YJL114W, YJL113W, YHL009W-B, YHL009W-A, SSB2, IMA2, HXT7, HXT6, YKL183C-A, LOT5, FAS1, THI13, SOD2, YPL088W, YDC1,
YAR009C, TEA1, STR3, RMD9, RHO5, PHO81, PGC1, MTR4, MLC1, HRR25, CKI1, ARC1, ADK1, RPL19B, LSM2, UBC1, RAD6, GPT2, CCP1, YGL204C, YGR127W, YGR126W, MPE1, FBA1, ECM13,
MRK1, DIP5, RFX1, PCK1, CET1, YCR102C, WTM2, MCP1, YOR192C-A, YNL146W, AMK1, YGR079W, YDR261W-A, YDR210W-A, PAC10, MFA2, DAL4, FPT1, YAP3, UGX2, SFA1, PRY2, ADH6, ADH5, ADH4,
ADH3, ADH1, PDC6, YNL190W, MTC7, MCM3, DUG3, RSM7, TRP1, SOK1, PHO12, PHO11, YOR192C-C, ARO5, RCN1, FCF2, ELF1, APE2, YCT1, VOA1, TPP1, TOM7, SOG2, RPP2B, ROM1,
PDP3, ORM2, NIT3, NIT2, MRPS8, MAK16, GRR1, FIG1, ART5, AIM36, YDL114W, UGA3, SNQ2, SDH8, MRPL37, LTP1, IWR1, GLT1, FCP1, CSH1, COS9, SOR2, SOR1, TRS31, HSP33,
UPA2, YGR240C-A, YGR161W-A, VSB1, YFL002W-B, YDR210W-B, YCL020W, YAP1802, REI1, NIP1, MRPS5, GLC8, IMA5, FEX2, FEX1, YBR138C, SNA3, PFF1, INO1, HXT17, EPO1, DAS1, CYR1, CTK2, ARG82,
ACO2, FPS1, PDR5, YOR238W, HES1, SOL1, PRP3, YOL163W, RPS6B, RPS6A, YLR462W, YJL225C, YIL177C, MCM1, IOC4, GAL3, YLR035C-A, RDS2, ODC1, PYC1, PUS2, YOR394C-A, RPS9A, PRP40, MOT1,
PSP1, SOL2, ERS1, STP1, MRPL28, BUR6, HDA2, YPT31, SMB1, FIR1, CHZ1
